lung lymphangioleiomyomatosis
Homo sapiens, GenCC gene-disease validity submissions

Identifier: MONDO:0006277

Genes (1):
- TSC1 (TSC complex subunit 1): strong (autosomal dominant, Genomics England PanelApp)
